Organism: Homo sapiens
Source: miEAA, miRTarBase mature

microRNAs (1):
hsa-miR-335-5p

microRNA set: FABP1
